# digalactosyldiacylglycerol synthase activity

Organism: Arabidopsis thaliana
Source: Gene Ontology annotations
Aspect: molecular function
Evidence codes: EXP inferred from experiment; IBA biological aspect of ancestor; IDA direct assay; IEA electronic annotation; ISS sequence or structural similarity

Catalysis of the reaction: 1,2-diacyl-3-beta-D-galactosyl-sn-glycerol + UDP-D-galactose = 3-[alpha-D-galactosyl-(1->6)-beta-D-galactosyl]-1,2-diacyl-sn-glycerol + H+ + UDP.

Genes annotated directly (2):
- DGD1 (UDP-Glycosyltransferase superfamily protein): enables, IEA; ISS
- DGD2 (digalactosyl diacylglycerol deficient 2): enables, IDA PMID:11696551; EXP PMID:21156807; IEA; IBA

Identifier: GO:0046481
Synonyms: UDP-galactose:MGDG galactosyltransferase activity
Parent terms: is a UDP-galactosyltransferase activity
